Term: autoimmune disease of cardiovascular system
Species: Homo sapiens
Database: DISEASES (Jensen lab), knowledge channel; confidence from 1 to 5
Description: An autoimmune disease that is the abnormal functioning of the immune system that causes your immune system to produce antibodies or T cells against cells and/or tissues in the cardiovascular system.
Identifier: DOID:0060051
Synonyms: autoimmune disorder of cardiovascular system
Parent terms: is a cardiovascular system disease; is a autoimmune disease
Child terms with annotated genes: STING-associated vasculopathy with onset in infancy (1); Behcet's disease (3)

Genes annotated directly (4):
- SAA1 (serum amyloid A1): confidence 4, AmyCo
- SAA2 (serum amyloid A2): confidence 4, AmyCo
- STING1 (stimulator of interferon response cGAMP interactor 1): confidence 5, MedlinePlus
- HLA-B (major histocompatibility complex, class I, B): confidence 5, MedlinePlus
